Organism: Homo sapiens
Source: Harmonizome dataset Pathway Commons Protein-Protein Interactions
Set type: interacting protein
Association: protein-protein associations from low-throughput or high-throughput protein-protein interaction data
Measurement: association by data aggregation

Genes (5):
ONECUT1, MAX, MYC, TAF1, NRF1

Gene list: HDHD1
haloacid dehalogenase-like hydrolase domain containing 1. This gene encodes a member of the haloacid dehalogenase-like (HAD) hydrolase superfamily. The encoded protein has no known biological function. This gene has a pseudogene on chromosome 1. Multiple alternatively spliced transcript variants encoding different isoforms have been identified. [provided by RefSeq, Jul 2010] (NCBI Entrez Gene Database, 8226)
Link: http://www.ncbi.nlm.nih.gov/gene/8226
